# TASOR (transcription activation suppressor)

Organism: Homo sapiens
Source: TFLink, small- and large-scale evidence

Targets (250):
AASDH, ABT1, ACO2, AFF1, AHCY, AKAP1, ANKRA2, ANTKMT, ARHGAP28, ARID5B, ASB7, ASNS, AXIN2, BAG5, BET1L, BIRC2, BOLA1, C1orf122, C4orf36, C4orf46, CACUL1, CAMKMT, CCDC138, CCDC174, CCDC184,
CDC40, CDCA7, CDK2AP2, CDK7, CDK8, CDKN2C, CEP192, CEP290, CEPT1, CHAC1, CHEK1, CHERP, CHMP4B, CIAO3, CLASP1, CLEC16A, CNIH2, CNOT11, CNPY4, COA8, COPB1, CORO7, COX4I1, CRLS1, CSNK1G2,
CTNNBL1, CWF19L2, CYB5D2, CYCS, CZIB, DCAF8, DDI2, DDIT4, DGCR6L, DLAT, DLD, DNAAF5, DNAI7, DNAJA3, DNAJC19, DNTTIP1, DPH5, DPY30, DRAM2, DTWD1, E4F1, EED, EEF1G, EIF3D, EIF3K,
EIF4B, ELP3, EMC8, EPRS1, ESYT1, ETFDH, ETFRF1, FAAP100, FAF1, FAM117B, FAM227B, FAM229B, FKBP15, FKTN, GCLM, GGCX, GNL3, GOLGA7, GPBP1L1, GUSB, GZF1, H1-10, H1-2, H2AC11, H2AC12,
H2AC20, H2AC21, H2AC6, H2AC7, H2BC11, H2BC12, H2BC17, H2BC18, H2BC21, H2BC4, H2BC5, H3C1, H4C1, HAT1, HAX1, HERPUD1, HIGD2A, HS2ST1, IARS1, IFT122, INHBE, IPO8, ITFG1, KIAA2013, KIFBP,
LEO1, LINS1, LRRCC1, LSM4, MAP4K1, MARF1, MBD4, MCTS1, MED29, METTL13, METTL3, MKS1, MPC1, MPG, MRFAP1, MRFAP1L1, MRPL15, MRPS16, MYO19, MYO9A, MZF1, NAA30, NAALADL2, NCOA5, NDE1,
NDUFAB1, NDUFS5, NEURL4, NFKBIA, NOAZFP, NOL6, NSUN5, NUDT9, OSTC, P2RX6, PAF1, PARG, PBRM1, PCK2, PCNX4, PDPR, PDSS2, PHAF1, PHF5A, PHKB, PIGK, PIGW, PITHD1, PKN2, PLEC,
PPP5C, PREPL, PRKAR1B, PRPF31, PSMB6, PSMD8, PYCR1, PZP, RAD52, RALGAPA1, RBM33, REXO2, RHBDF1, RIC8A, RIOK2, RNF111, RNF187, RNF7, RPL23A, RPL32, RPS16, RPS6KL1, S100PBP, SELENOF, SENP8,
SH3BP5L, SLC1A5, SLC31A1, SLC3A2, SLC7A11, SRRM2, SUPT5H, TAF13, TAF5, TAF6, TAFAZZIN, TBC1D23, TBC1D8, TCEA1, TFDP1, TFPT, TGDS, TIMM23, TIMM23B, TMEM69, TMTC3, TOMM7, TPD52L1, TPT1, TRAPPC5,
TSEN2, TTI2, TUBB, TUBE1, TXNL1, UBR1, USP48, USP54, UTP14A, UTP15, UTP25, VAMP8, WASF1, WDR7, WFDC3, YARS1, ZBED3, ZC3H10, ZC3H15, ZEB1, ZMAT2, ZNF219, ZNF862, ZNHIT6, ZZEF1
